Gene set: PMC5918264-mmc3.xlsx-ctl Vs Str Down In Str txt-GeneName
Species: Homo sapiens
Database: Enrichr library Rummagene signatures
Study: PMC5918264
Set type: gene sets mined from supplementary tables of open-access papers
Resource: https://rummagene.com/

Labelled down (998):
A2M, ABAT, ABCA5, ABCA8, ABCB4, ABCC9, ABRAXAS1, ACAA2, ACAD10, ACADS, ACOX2, ACSS3, ACTN3, ADAM11, ADAM12, ADAM22, ADAMTS1, ADAMTS7, ADAMTSL1, ADCY1, ADCY3, ADCY7, ADD2, ADGRD1, ADGRL4,
ADHFE1, ADSS1, AGO4, AGRN, AGT, AGTPBP1, AIG1, AKAP7, ALDH2, ALDH5A1, ALDH6A1, ALDH7A1, ALDH9A1, ALG13, AMMECR1, AMOT, ANGPT1, ANK2, ANKRD28, ANLN, ANO5, ANP32B, APEX1, APP, ARHGAP29,
ARHGAP33, ARHGEF4, ARL15, ARL5A, ARL6IP6, ARL9, ARMCX5-GPRASP2, ARMH4, ARNT2, ARPIN, ASF1B, ASPG, ASPM, ASTN1, ATAD5, ATP1A3, ATP1B2, ATP6V0E2, ATP9A, AUTS2, AVIL, B3GALNT1, B3GNT5, BARD1, BARX2,
BASP1, BBLN, BBOF1, BCAS3, BCHE, BCL11A, BEX1, BEX2, BEX3, BEX4, BFSP1, BIRC5, BLM, BLMH, BMP4, BMP7, BRCA2, BRINP2, BRIP1, BTF3L4, BTG1, BUB1, BUB1B, C1R, C1RL,
CA14, CA5B, CACNA1D, CACNA1H, CACNB2, CACNG6, CADPS, CALCRL, CALM3, CAMK2B, CAMKK2, CAPN3, CAT, CAVIN2, CCDC122, CCDC14, CCDC169, CCNA2, CCNB1, CCNB1IP1, CCNB2, CCNG1, CCT6B, CD109, CD248,
CDC20, CDC45, CDC6, CDCA2, CDCA3, CDCA5, CDCA8, CDH13, CDH3, CDH8, CDK1, CDK18, CDKN3, CDON, CDT1, CELF2, CELSR1, CENPE, CENPF, CENPH, CENPK, CENPP, CENPU, CEP128, CEP131,
CEP55, CEP68, CES4A, CFAP221, CFAP263, CHAF1A, CHAF1B, CHMP3, CHRM2, CILK1, CIP2A, CIRBP, CISH, CIT, CITED2, CKAP2L, CLEC2D, CLSPN, CLYBL, CMTM6, CNIH1, CNKSR2, CNTLN, COL11A2, COL14A1,
COL18A1, COL1A1, COL22A1, COL23A1, COL27A1, COL2A1, COL3A1, COL4A2, COL4A5, COL4A6, COL6A1, COL6A2, COL6A3, COL7A1, CORIN, CORO2B, COXFA4, CPEB2, CPEB3, CPNE4, CPNE5, CPS1, CPXM1, CRACD, CREB3L4,
CRPPA, CRYL1, CSAD, CSRNP3, CTNNA3, CTNNBIP1, CTPS2, CUL9, CYBA, CYP1B1, CYP7B1, D2HGDH, DACH1, DCAKD, DCLK2, DDN, DDX6, DECR1, DELE1, DENND1B, DENND6A, DEPDC1, DGLUCY, DHFR, DHFR2,
DHRS1, DHRS7, DIPK2A, DKK1, DLG2, DLGAP5, DMD, DMKN, DNHD1, DOCK1, DOCK5, DOK5, DOK6, DPH6, DPYSL4, DRC4, DTD1, DTL, DTNB, DTWD2, DTX3L, DUSP28, DUT, DYM, DYNC2H1,
DYNLT2B, E2F7, EBPL, ECHDC2, EDA, EDIL3, EDN1, EDNRA, EEF1AKMT2, EEF2K, EFHC2, EFNB3, EGR1, EGR2, EGR3, EHHADH, EIF2D, EIF4B, ELMO1, EMB, EMILIN1, EML1, ENG, EPAS1, EPB41L2,
EPB41L4B, EPHA3, EPHA7, EPHX2, ERAP1, ESCO2, ESPL1, ESRRG, ETFB, ETFBKMT, ETV1, EVL, EXO1, EZH2, F10, F8, FAHD2A, FAHD2B, FAM124A, FAM161A, FAM171A1, FAM20A, FAM241A, FAM81A, FAM89A,
FANCA, FANCD2, FANCI, FAT3, FAXDC2, FBLN1, FBN1, FBN2, FBXL17, FBXO40, FECH, FER1L6, FGF10, FGF18, FHIP2B, FIGN, FIGNL2, FITM1, FKBP10, FKBP5, FKBP7, FNDC5, FOXC1, FOXH1, FOXM1,
FOXN3, FOXRED2, FPGT-TNNI3K, FRAS1, FREM1, FREM2, FRMD4A, FRY, FSD2, FSTL1, FZD1, GALNT13, GARNL3, GAS2L3, GCA, GCFC2, GDF6, GEN1, GGH, GINM1, GINS1, GINS2, GINS4, GJA1, GJA3,
GK5, GLB1L, GLCE, GLI3, GM2A, GMDS, GNAL, GNB4, GNG7, GPC3, GPC6, GPLD1, GPR37, GPRASP2, GRAMD2B, GSTK1, GTSE1, GUCY1A2, GXYLT2, H2AZ2, HACD4, HAPLN1, HAUS4, HAUS5, HCFC1R1,
HCN1, HCN4, HDAC9, HEBP1, HELLS, HERC6, HHATL, HID1, HJURP, HMCN1, HMGA2, HMGB2, HMGB3, HMGCLL1, HMMR, HNRNPA0, HNRNPA1, HNRNPA1L2, HNRNPA1L3, HOXB1, HS6ST3, HSDL2, ICA1, ICA1L, ICAM4,
ID1, ID4, IFIT1, IFIT1B, IFITM2, IFITM3, IFT80, IGBP1, IGBP1C, IGDCC3, IGF2BP3, IGFBP2, IGFBP5, IGSF11, IGSF3, IKZF4, INIP, IQGAP2, IQGAP3, IRF6, IRX2, IRX5, ISL1, ITGA10, ITGA11,
ITGA8, KATNBL1, KCNH7, KCNIP2, KCNJ5, KCNQ1, KCNQ5, KCTD12, KDR, KIAA0319, KIAA0586, KIAA1217, KIAA1328, KIF11, KIF14, KIF18B, KIF20A, KIF20B, KIF23, KIF24, KIF2C, KIF4A, KIF4B, KIFC1, KLF8,
KLHDC9, KLHL13, KLHL27, KLHL31, KNDC1, KNL1, KNTC1, KREMEN1, KRT19, LAMA4, LAMA5, LAMC1, LANCL1, LARGE1, LBH, LCP1, LDB2, LDB3, LDLRAD3, LDOC1, LETMD1, LGALS3BP, LIG1, LIMCH1, LIMS1,
LIN7A, LINGO1, LIX1, LMBRD1, LMO2, LMO4, LMOD1, LMOD3, LMTK1, LOX, LRBA, LRMDA, LRP1, LRP11, LRP3, LRRC14B, LRRC17, LRRC20, LRRC24, LRRTM3, LSAMP, LSM12, LSMEM2, LSR, LTA4H,
LTBP4, LXN, MACROD2, MAD2L1, MAF, MAOB, MAP2K5, MAP2K6, MAP7, MAPK8IP3, MAPKAPK3, MARCHF11, MARCKS, MARCKSL1, MATCAP1, MB, MBLAC2, MCCC2, MCF2L, MCM10, MCM2, MCM4, MCM5, MCM6, MDK,
ME3, MEF2A, MEF2C, MELK, METTL25, MEX3A, MEX3D, MGAT4C, MGMT, MIPOL1, MKI67, MLIP, MMS22L, MNDA, MOB1B, MOXD1, MPPED2, MRC2, MROH1, MSH3, MT-ND4L, MT-ND6, MTARC2, MTURN, MVP,
MXRA8, MYADML2, MYBL1, MYBL2, MYCN, MYH6, MYO10, MYO15B, MYO5B, MYO5C, MYOM1, MYOM2, MYOZ1, MYPN, NAP1L1, NAP1L2, NAP1L3, NASP, NAV3, NBAS, NCALD, NCAPG, NCAPG2, NCAPH, NDC80,
NDFIP1, NDUFB5, NEB, NEK2, NEK6, NELL1, NEMP1, NFATC1, NFATC2, NFIA, NFIC, NHS, NID2, NIPAL1, NIPAL2, NIPSNAP1, NIPSNAP2, NKD1, NLGN3, NLGN4X, NLGN4Y, NNT, NOP53, NPEPL1, NR3C2,
NRBP2, NRCAM, NREP, NRXN1, NSUN7, NT5DC1, NTM, NUBPL, NUCKS1, NUDT10, NUDT11, NUDT2, NUDT21, NUF2, NUP210, NUP62CL, NUSAP1, NXPH2, OBSCN, OGDHL, OLA1, OLFML3, OPLAH, OSBP2, OTOGL,
P2RX1, PABPC1, PABPC1L, PABPC3, PACSIN1, PAIP2B, PALD1, PAN2, PAQR4, PARD3B, PARM1, PBK, PBLD, PBX1, PCARE, PCDH18, PCDHAC1, PCDHAC2, PCDHB10, PCDHB11, PCDHB12, PCDHB13, PCDHB14, PCDHB16, PCDHB2,
PCDHB3, PCDHB8, PCDHB9, PCLAF, PCLO, PCNX2, PDE1B, PDE3A, PDE3B, PDE5A, PDE6B, PDGFD, PDGFRB, PDK1, PDK2, PDK3, PDLIM5, PFAS, PGAM2, PGAP1, PGAP3, PHACTR1, PHF19, PJVK, PKIA,
PKNOX2, PLAG1, PLAT, PLCB2, PLCD1, PLCG2, PLCXD3, PLEKHA4, PLK1, PLK4, PLN, PLPPR4, PLXDC2, PLXNA4, PMP22, PNRC1, PODN, POLE2, POLQ, POLR1E, POLR3GL, POSTN, POU2F1, PPDPF, PPFIA2,
PPM1L, PPP1CC, PPP1R1A, PPP1R1C, PPP2R2B, PPP2R3A, PPP3R1, PRC1, PRKAR1B, PRKCE, PRKCH, PRKN, PROB1, PRPS1, PRR11, PSMC3IP, PSRC1, PTK2B, PTN, PTPN18, PTPN6, PTPRD, PTPRG, PTPRK, PTTG1,
PTTG2, PTTG3P, PURB, PXDN, PYGM, PYHIN1, PYROXD2, QKI, R3HDM1, RAB13, RAB27A, RAB40A, RAB40AL, RAB40B, RABGAP1L, RACGAP1, RAD51, RAD51AP1, RADIL, RALGPS1, RANBP17, RAVER2, RBFOX1, RBM3, RBMS3,
RC3H1, RFC3, RGS4, RIMBP2, RMI2, RNASEH2A, RNASEH2B, RNF103-CHMP3, RNF141, RNF144A, RNF144B, RNF157, RNF43, RNLS, ROBO1, RPA1, RPL11, RPL13A, RPL15, RPL22, RPL23, RPL3, RPL31, RPL34, RPL37A,
RPL37AP8, RPL39, RPL5, RPS23, RPS29, RPS4X, RPS6KA5, RRM1, RRM2, RTKN2, RTN4RL1, RXRG, RYR2, SACK1D, SAMD4B, SAT1, SCAI, SCARA3, SCARF2, SCN9A, SDK1, SDK2, SEMA3A, SEMA3G, SEMA5A,
SEMA5B, SERBP1, SERINC2, SERPINB9, SERPINF1, SERPING1, SESTD1, SFPQ, SGCA, SGO1, SGO2, SGPP2, SH3BGRL, SH3BP2, SH3GLB2, SH3RF2, SHCBP1, SIAE, SKA3, SKIDA1, SLC16A10, SLC16A14, SLC16A2, SLC16A5, SLC16A7,
SLC18B1, SLC1A2, SLC1A4, SLC23A2, SLC25A3, SLC25A40, SLC27A1, SLC27A6, SLC30A3, SLC35E3, SLC38A3, SLC44A5, SLC5A12, SLC66A3, SLC8A1, SLIT3, SMAD9, SMC4, SMIM14, SMYD1, SNAP91, SNN, SNX29, SNX29P2, SNX6,
SOBP, SOD2, SORCS1, SORCS2, SORCS3, SOX11, SOX5, SPAG16, SPAG5, SPATA13, SPATA20, SPC24, SPCS1, SPEF2, SPHKAP, SPTBN2, SPX, SRD5A1, SRGAP3, SSBP2, SSPN, SST, SSX2IP, ST13, ST13P4,
ST13P5, STAMBPL1, STAT6, STIL, STING1, STMN1, STMP1, STRA6, STRIP2, SUB1, SUCLG2, SULF1, SULT1A1, SULT1A2, SULT1A3, SULT1A4, SULT1C3, SULT1C4, SVEP1, SYNE2, SYNE3, TBC1D5, TCEA3, TCF3, TECRL,
TENM4, TGFB2, TGFBR3, THSD7A, TIAM1, TICRR, TK1, TLE4, TLN2, TMCO4, TMEM106B, TMEM121B, TMEM131L, TMEM14B, TMEM14C, TMEM14DP, TMEM14EP, TMEM163, TMEM176B, TMEM18, TMEM182, TMEM65, TMSB15A, TMTC2, TNFSF12,
TNFSF12-TNFSF13, TNNI3K, TNS2, TOB2, TOMM20, TOP2A, TOX, TPD52, TPX2, TRIL, TRIM2, TRIM9, TRIP13, TRIQK, TROAP, TRPC3, TSC2, TSHZ2, TSPAN11, TSPAN9, TSPOAP1, TSTD1, TTC28, TTC39C, TTC7B,
TTK, TTLL1, TTLL3, TTYH2, TXLNB, TXNDC16, UBE2C, UBE2E2, UNC5C, UQCC5, VCAN, VSTM2L, VSTM4, VWA1, VWC2, VWDE, WARS2, WDHD1, WDR31, WNK2, WNT2, XIRP2, XRCC2, YPEL1, ZBED3,
ZBTB46, ZBTB8A, ZC3H6, ZDHHC15, ZFHX3, ZMAT1, ZMAT4, ZNF362, ZNF367, ZNF385B, ZNF486, ZNF503, ZNF506, ZNF608, ZNF618, ZNF679, ZNF711, ZNF722, ZNF735, ZRANB3, ZWINT, ZXDA, ZXDB
